Organism: Homo sapiens
Source: Enrichr library BioPlex 2017
Set type: proteins that physically interact with the named protein or belong to its complex
Resource: http://bioplex.hms.harvard.edu/

Genes (15):
- CEP192 (centrosomal protein 192)
- CNTNAP1 (contactin associated protein 1)
- COL14A1 (collagen type XIV alpha 1 chain)
- CRIPTO (cripto, EGF-CFC family member)
- EDRF1 (erythroid differentiation regulatory factor 1)
- ERGIC2 (ERGIC and golgi 2)
- GLB1L3 (galactosidase beta 1 like 3)
- HSPA5 (heat shock protein family A (Hsp70) member 5)
- OMA1 (OMA1 zinc metallopeptidase)
- POC1A (POC1 centriolar protein A)
- POC1B (POC1 centriolar protein B)
- PON2 (paraoxonase 2)
- SERPINB11 (serpin family B member 11)
- UBR1 (ubiquitin protein ligase E3 component n-recognin 1)
- UBR2 (ubiquitin protein ligase E3 component n-recognin 2)

Set: SIL1
